Organism: Homo sapiens
Source: Human Phenotype Ontology gene annotations

Genes with this phenotype in their diseases (1):
- PAX4 (paired box 4): maturity-onset diabetes of the young type 9 (OMIM:612225, 1/1)

Further genes annotated to more specific terms (25):
ABCD4 ACSF3 ALDH6A1 CBLIF CD320 D2HGDH DNAJC19 ETFA ETFB ETFDH GCDH HCFC1 IDH2 L2HGDH LMBRD1 MMAA MMAB MMACHC MMADHC MMUT PAH PRDX1 SUCLA2 SUCLG1 SUGCT

Phenotype: Acidemia
An abnormally low blood pH (usually defined as less than 7.35).
Identifier: HP:0032368
Parent terms: is a Abnormality of acid-base homeostasis
Child terms with annotated genes: Elevated circulating glutaric acid concentration (6); Phenylpyruvic acidemia (1); Dicarboxylic acidemia (18)
